Organism: Homo sapiens
Source: miEAA, GO Annotations indirect mature

microRNAs (82):
hsa-let-7a-5p, hsa-let-7e-5p, hsa-miR-124-3p, hsa-miR-125a-5p, hsa-miR-125b-5p, hsa-miR-129-5p, hsa-miR-130a-5p, hsa-miR-132-3p, hsa-miR-141-5p, hsa-miR-18a-5p, hsa-miR-19a-3p, hsa-miR-19a-5p, hsa-miR-19b-3p, hsa-miR-21-5p, hsa-miR-2278, hsa-miR-23a-3p, hsa-miR-23b-3p, hsa-miR-23c, hsa-miR-24-3p, hsa-miR-26b-5p, hsa-miR-29a-3p, hsa-miR-29b-3p, hsa-miR-3127-5p, hsa-miR-3185, hsa-miR-335-3p,
hsa-miR-335-5p, hsa-miR-3616-5p, hsa-miR-3658, hsa-miR-3679-3p, hsa-miR-3688-3p, hsa-miR-374a-5p, hsa-miR-3918, hsa-miR-412-3p, hsa-miR-4446-3p, hsa-miR-4635, hsa-miR-4656, hsa-miR-4659a-3p, hsa-miR-4659b-3p, hsa-miR-4662a-5p, hsa-miR-4667-3p, hsa-miR-4670-3p, hsa-miR-4680-3p, hsa-miR-4709-3p, hsa-miR-4729, hsa-miR-4777-5p, hsa-miR-505-3p, hsa-miR-5093, hsa-miR-518d-5p, hsa-miR-518e-5p, hsa-miR-518f-5p,
hsa-miR-519a-5p, hsa-miR-519b-5p, hsa-miR-519c-5p, hsa-miR-520c-5p, hsa-miR-520g-5p, hsa-miR-522-5p, hsa-miR-523-5p, hsa-miR-526a-5p, hsa-miR-548ae-3p, hsa-miR-548ah-3p, hsa-miR-548aj-3p, hsa-miR-548am-3p, hsa-miR-548aq-3p, hsa-miR-548j-3p, hsa-miR-548x-3p, hsa-miR-5582-3p, hsa-miR-5692a, hsa-miR-5700, hsa-miR-573, hsa-miR-580-5p, hsa-miR-586, hsa-miR-590-3p, hsa-miR-6507-5p, hsa-miR-6754-3p, hsa-miR-6768-3p,
hsa-miR-6795-3p, hsa-miR-6826-3p, hsa-miR-6837-3p, hsa-miR-6875-3p, hsa-miR-6885-3p, hsa-miR-6887-3p, hsa-miR-7-5p

microRNA set: negative regulation of B cell activation (GO:0050869)
